# Meckel syndrome 5

Organism: Rattus norvegicus
Source: Alliance of Genome Resources disease annotations
Evidence codes: IEA electronic annotation

A Meckel syndrome that has material basis in an autosomal recessive mutation of the RPGRIP1L gene on chromosome 16q12.2.

Associated genes (1):
- Rpgrip1l (Rpgrip1-like): implicated via orthology, IEA based on RPGRIP1L (Hsa)

Identifier: DOID:0070119
Synonyms: Meckel-Gruber syndrome, type 5; Meckel syndrome type 5; MKS5
Parent terms: is a Meckel syndrome; is a polycystic kidney disease; is a Encephalocele
